# ccna1

Organism: Homo sapiens
Source: Harmonizome dataset GeneRIF Biological Term Annotations
Set type: biological term
Association: gene-biological term associations from literature-supported statements describing functions of genes
Measurement: association by literature curation

cyclin A1. The protein encoded by this gene belongs to the highly conserved cyclin family, whose members are characterized by a dramatic periodicity in protein abundance through the cell cycle. Cyclins function as regulators of CDK kinases. Different cyclins exhibit distinct expression and degradation patterns which contribute to the temporal coordination of each mitotic event. The cyclin encoded by this gene was shown to be expressed in testis and brain, as well as in several leukemic cell lines, and is thought to primarily function in the control of the germline meiotic cell cycle. This cyclin binds both CDK2 and CDC2 kinases, which give two distinct kinase activities, one appearing in S phase, the other in G2, and thus regulate separate functions in cell cycle. This cyclin was found to bind to important cell cycle regulators, such as Rb family proteins, transcription factor E2F-1, and the p21 family proteins. Multiple transcript variants encoding different isoforms have been found for this gene. [provided by RefSeq, Jul 2008] (NCBI Entrez Gene Database, 8900)

Genes (10):
CCNA1, CCNB2, TGFBR1, CCNB1, AKT2, TP53, PRM1, TIMP3, MAP3K4, PRM2
